Organism: Homo sapiens
Source: Enrichr library Virus-Host PPI P-HIPSTer 2020
Set type: human proteins that interact, or are predicted to interact, with a virus or viral protein
Resource: http://phipster.org/

Genes (308):
A6NCD1, A8MT79, ACTB, ADRB2, ALB, ALPK2, ALPK3, APP, ARHGEF4, ARRB2, ATP1B1, B2M, BAG3, BRCA1, BTN3A2, BTNL10P, CACNA2D4, CADM2, CD101, CD1A, CD1B, CD1C, CD1D, CD200, CD200R1,
CD200R1L, CD226, CD244, CD274, CD28, CD300LD, CD3E, CD4, CD40LG, CD7, CD79A, CD80, CD83, CD8A, CD8B, CDK2, CEACAM16, CEACAM19, CEACAM4, CLCN2, CLCN3, CLCN4, CLCN6, CLCN7, CLMP,
CLTC, COCH, COL21A1, COL22A1, COL6A1, COL6A3, COL6A5, COL6A6, COL7A1, CRLF2, CRTAM, CSNK2A1, CTLA4, DIAPH1, DIRAS3, EGFR, ELAVL1, EP300, ESAM, ESR1, EVL, EZR, F3, F5, FASLG,
FCAMR, FCER1A, FCGR1A, FCGR1BP, FCGR2A, FCGR2B, FCGR3A, FCGRT, FCMR, FCRLA, FLNA, FLNC, FLT3LG, FLT4, FMNL1, FN1, GPA33, GRB2, GSK3B, HAPLN1, HAPLN2, HEPACAM, HFE, HHLA2, HLA-A,
HLA-B, HLA-C, HLA-DMA, HLA-DMB, HLA-DOB, HLA-DPA1, HLA-DPB1, HLA-DQA1, HLA-DQA2, HLA-DQB1, HLA-DQB2, HLA-DRA, HLA-DRB1, HLA-DRB3, HLA-DRB4, HLA-DRB5, HLA-E, HLA-F, HLA-G, HLA-H, HRAS, HSPA4, HSPA5, HSPG2, HYAL2,
HYAL3, HYAL4, ICOS, ICOSLG, IGSF11, IGSF3, IGSF8, IGSF9, IL18BP, INSR, INTS6L, ISG15, ITGA1, ITGA10, ITGA2, ITGA4, ITGB1, ITIH4, JAM2, JAM3, KAZALD1, KCNS3, KIR2DL5A, KIR3DL2, KIR3DP1,
KIR3DS1, KRAS, LAIR2, LILRB1, LILRB2, LILRB5, LYZ, LYZL1, LYZL2, LYZL4, MATN1, MATN3, MATN4, MEFV, MFGE8, MGMT, MICA, MOG, MPZ, MPZL2, MPZL3, MSN, MT-CO2, MXRA8, MYBPC2,
MYBPHL, NCR2, NECTIN1, NECTIN3, NECTIN4, NEDD8, NPM1, NRG1, NRG2, PCNA, PCSK9, PDGFRL, PFAS, PILRB, PKM, PLAUR, PRNP, PSG11, PSG4, PSG8, PSMD4, PTCRA, Q3C1W6, Q6P2N6, RAB13,
RAB9B, RAD23B, RAET1E, RAET1G, RAET1L, RALA, RAP1A, RAP1B, RASL12, RFPL1, RFPL4AL1, RHOH, RIT2, RS1, SCN2B, SCN3B, SFN, SIGLEC11, SIGLEC15, SIGLEC6, SIGLECL1, SIRPA, SIRPB1, SIRPB2, SIRPD,
SIRPG, SLAMF7, SLAMF8, SLAMF9, SMAD3, SPACA3, SPACA5, SPAM1, SPTBN2, SQSTM1, SRC, SRPK2, STAT1, STAT3, STMN4, SUMO1, SUMO2, TAPBPL, TARS1, THPO, THY1, TIGIT, TIMD4, TMIGD1, TNFRSF10B,
TNFRSF1A, TP53, TRA, TRB, TRBC1, TRBC2, TRBV12-3, TRDC, TREM2, TREML2, TREML4, TRGC1, TRGC2, TRGV3, TRIB3, TRIM14, TRIM15, TRIM21, TRIM41, TRIM49, TRIM49D1, TRIM58, TRIM6, TRIM60, TRIM77,
TTN, TUBA1A, TUBA1B, UBC, UBD, ULBP1, ULBP2, ULBP3, UQCRFS1, UQCRFS1P1, VARS1, VCAM1, VCP, VEGFA, VEGFB, VIT, VPREB3, VSIG1, VSIG10, VSIG4, VSTM1, VSTM2B, VSTM4, VSTM5, VWA1,
VWA2, VWF, YWHAB, YWHAE, YWHAG, YWHAH, YWHAQ, YWHAZ

Gene set: Papiine alphaherpesvirus 2 envelope glycoprotein C (gene: UL44)
